Set: Positive Regulation of Neutrophil Migration (GO:1902624)
Species: Homo sapiens
Database: Enrichr library GO Biological Process 2026
Set type: genes annotated to a Gene Ontology biological process
Resource: http://www.geneontology.org/

Genes (27):
THBS4, XCL1, RAC2, MOSPD2, DAPK2, CXCL8, RTN4, PERP, CD74, DNM1L, CCL21, XG, ADAM8, CD99, MCU, CCR7, TIRAP, MRGPRX2, FUT7, C1QBP, RIPOR2, MDK, RAC1, FUT4, CAMK1D,
NCKAP1L, CCL19
